Organism: Xenopus tropicalis
Source: Gene Ontology annotations
Aspect: biological process
Evidence codes: IBA biological aspect of ancestor

Genes annotated directly (1):
- sash3 (SAM and SH3 domain containing 3): involved in, IBA

Further genes annotated to more specific terms (6):
- cd4 (cd4 receptor)
- tp53bp1 (tumor protein p53 binding protein 1)
- fbxo38 (F-box protein 38)
- cd226 (CD226 molecule)
- nectin2 (nectin cell adhesion molecule 2)
- hmces (5-hydroxymethylcytosine binding, ES cell specific)

GO term: positive regulation of adaptive immune response
Any process that activates or increases the frequency, rate, or extent of an adaptive immune response.
Identifier: GO:0002821
Synonyms: up regulation of adaptive immune response; up-regulation of adaptive immune response; upregulation of adaptive immune response
Parent terms: is a regulation of adaptive immune response; is a positive regulation of immune response
Regulates: positively regulates adaptive immune response
Child terms with annotated genes: positive regulation of adaptive immune response based on somatic recombination of immune receptors built from immunoglobulin superfamily domains (6)
